# ETV5 (ETS variant transcription factor 5)

Organism: Homo sapiens
Source: ChEA3 tissue library, urinary
Content: genes co-expressed with the factor in samples of this tissue

Co-expressed genes (300):
GPR3 ETV4 FGFR1 IGF2BP2 FZD2 ARHGEF2 PHF19 TMEM132D ETV1 GLI2 INPP5F BCL9 JPH4 TEAD2 ZMAT4 UAP1 GLT1D1 PCDH15 DPP10 C20orf96 AC009237.17 AC009238.7 WASF3 SCG5 COL13A1
SAP25 MEX3A NXF2 NXF2B BMPER VENTXP5 RNF182 FOSL1 SELENOV PCBP4 AXL DENND5B ZNF496 RCOR2 EYA1 ST8SIA2 FZD7 PIANP DLG4 RHEBL1 RP11-388K12.3 CHN1 RBM24 ABL1 MAGED4B
COL26A1 SIX2 CNTFR MAP4K4 GPC2 CHST10 REC8 GPR173 FBN3 GNA12 B4GALNT4 PHC1 ZNF423 IL31RA UNCX KCMF1 LDLRAD3 MEOX1 RNASEH1P1 NNAT PLPPR3 MARCHF4 ECEL1 AC009237.16 MAGEA10
PTMS KCNE5 UBE2R2 MFAP2 ADGRB1 STMN1 IL13RA2 TRIM46 BRF2 DNAJB5 BRSK1 SLIT1 FAM167A PSIP1 MEX3C NALF1 GRIK4 PHLDA1 GDNF DBN1 ELAVL4 CDH24 RSPO1 WNT5B PLCG1
COL9A1 PHC1P1 APBA2 NRBP1 MMP23B BRINP1 ATN1 SRF GPR176 GCNT1P2 ST3GAL3 MAP3K14 UNC5C CLEC2L FBXL7 SINHCAF RPSAP53 ARHGAP33 CAP2 NR2F1 DCHS2 OXTR PCDHGC3 RNASEH1P2 DLC1
RASA3 CACHD1 ROR2 VIM SSBP3 FXR1 RP11-466G12.2 NF1P8 COTL1 DGKK LYPD1 HEPH AC016708.2 NEK2P4 PHC2 LZTS1 CDH20 NAB2 DTX3 LINGO2 KIF3C CCDC74B RAB34 SALL4 NKX6-3
C1QTNF4 LRRC8D CRIPTOP7 STXBP1 SMARCD1 HOXD4 COPG2 IGFBPL1 DISP3 C11orf68 SF3B4 HMSD KDM2B CTBP2 GCK HOXC5 DCC TCF7L1 CHRNA1 RTL5 ARHGEF10 TMCC3 RNF175 CACNB1 PIMREG
MAST2 NKAIN1 INSYN2B PLEKHG2 FGD1 COL9A2 CCDC88C TUBB6 PAK1 LRIG1 SYNGAP1 COL6A1 TCF3 UNC93B2 PAX2 HOXC6 CRMP1 ASB1 RPL10P15 TRIM36 RP11-57G22.1 PNMA5 MAP2 MSANTD3 MEST
PDGFC FBLN7 UBE2E3 PDZD4 AFAP1 USP7 RELB WT1 MDK ITGA8 ZNF516 TMEM100 LRRN1 HOMER3 EFNB3 PDLIM7 VASH2 HJURP FBXO10 SNTG2 C2CD4C AC068134.10 PRELID3A TMEM158 SPINDOC
LPAR2 LATS2 RP13-608F4.5 AC008268.2 ATXN7L2 CCN1 SH2D5 TTC28 RNF44 CHST1 PLEKHG4B COL6A2 SIX5 OBP2A RP11-440D17.2 SEPHS1 NREP GNB3 KBTBD2 TPM3 DCAF15 SHD USP14 KLHL14 BUD13
AC009238.8 LRP8 NTSR1 PSMD5 CRACD NPIPP1 GPX7 TGIF2 AMOTL2 PLD2 SIRT1 MEX3B CYP4F27P RP11-549A6.1 AC009336.19 HOXD11 DPYSL4 GAGE2A HNRNPH3 E2F6P4 EFS TYMS HOXC10 MYL7 GPX8
SGCE ZBTB5 ROBO2 RP11-325P15.1 ANO8 NLN COLGALT2 SCX TRABD2B STX1A H2BW2 C4orf46 SALL1 ENPP7P11 ACTL6A HNRNPD SSR2 MRPL50P1 ATP5MC1P4 LRP4 NAV2 NPR2 CHRND TMEM240 NRM
